Cell type: Ureteric Bud cells, Kidney
Species: Homo sapiens
Database: ScType database
Tissue: Kidney

Expressed markers (9):
ETV4, WNT11, NMU, LAMA1, WNT9B, CLDN6, WNT7B, RET, GFRA1
